Organism: Homo sapiens
Source: Harmonizome dataset DisGeNET Gene-Disease Associations
Set type: disease
Association: gene-disease associations curated from genetic association studies
Measurement: genetic association by data aggregation from genome-wide association and other genetic association studies

Genes (43):
ACTB, AHSA1, AIMP2, ANXA6, CD40LG, CD83, CRK, CTNNB1, DCTN4, EIF4EBP1, EIF4G1, ERCC2, ERCC3, FBXO3, GRAP2, GTF2H1, GTF2H2, GTF2H3, GTF2H4, GTF2H5, IFNA2, IFNAR1, IL1B, KHDRBS1, MAPK1,
MAPK14, NLRP3, NUDT16, NUP62, NUP98, POLD4, POLDIP2, POLE4, RNF19A, SQSTM1, STAT3, TERT, THOP1, TICAM1, TNF, TRIM69, UBASH3B, XRN1

Set: Rift Valley Fever
A viral infectious disease that results_in infection, has_material_basis_in Rift Valley fever virus, which is transmitted_by Aedes mosquitoes. The virus affects domestic animals (cattle, buffalo, sheep, goats, and camels) and humans. The infection has_symptom jaundice, has_symptom vomiting blood, has_symptom passing blood in the feces, has_symptom ecchymoses (caused by bleeding in the skin), has_symptom bleeding from the nose or gums, has_symptom menorrhagia and has_symptom bleeding from venepuncture sites. (Human Disease Ontology, DOID_1328)
Link: https://www.disgenet.org/browser/0/1/0/C0035613
